Retinol metabolism Mus musculus WP1259
Mus musculus, Enrichr library WikiPathways 2016

Set type: genes taking part in a curated pathway
Resource: http://www.wikipathways.org/index.php/Download_Pathways

Genes (38):
Abcg5, Abcg8, ADH1C, Adh4, Aldh1a1, Aldh1a2, Aldh1a3, Bco1, Bco2, Crabp1, Crabp2, Cyp26a1, Cyp26b1, Cyp2e1, Dhrs3, Rbp2, Lpl, Lrat, Npc1l1, Rbp4, Rbp7, Rara, Rarb, Rarg, Rbp1,
Rdh10, Rdh12, Rdh5, Rdh8, Retsat, Rlbp1, Rpe65, Rxra, Rxrb, Rxrg, Cd36, Scarb1, Sult2b1
